Organism: Homo sapiens
Source: singleCellBase
Tissue: Heart

Markers, PMID 31589297 (6):
MYH7, MYL7, RYR2PLN, TNNI3, TNNT2, TTN

Cell type: Cm2, Heart
Papers: Cell atlas of the foetal Human heart and implications for autoimmune-mediated congenital heart block
